Organism: Homo sapiens
Source: Harmonizome dataset InterPro Predicted Protein Domain Annotations
Set type: protein domain
Association: protein-protein domain associations by sequence similarity to domain signatures
Measurement: association by computational motif search

Genes (16):
CLC, GRIFIN, LGALS1, LGALS12, LGALS13, LGALS14, LGALS16, LGALS2, LGALS3, LGALS4, LGALS7, LGALS8, LGALS9, LGALS9B, LGALS9C, LGALSL

Gene list: Galectin, carbohydrate recognition domain
Link: https://www.ebi.ac.uk/interpro/entry/IPR001079
